Organism: Homo sapiens
Source: Harmonizome dataset Pathway Commons Protein-Protein Interactions
Set type: interacting protein
Association: protein-protein associations from low-throughput or high-throughput protein-protein interaction data
Measurement: association by data aggregation

Genes (42):
AKAP11, AKAP9, AMER1, AMER3, AMMECR1, ANKRD6, APC, APC2, AXIN1, CDC20, CLASP2, CSNK1A1, CSNK1E, CTNNB1, DLG1, DYNLL1, EPB41L3, FRAT1, FRAT2, GSK3A, GSK3B, GSKIP, KDM5B, MAP3K1, PPP1CA,
PPP1R2, PPP2CA, PPP2CB, PRKACA, PRKAR1A, PRUNE1, PSMD1, RNF111, RNF146, RPS27A, SMAD3, SMAD7, SMURF2, TNKS, TNKS2, UBC, USP34

Gene set: AXIN2
axin 2. The Axin-related protein, Axin2, presumably plays an important role in the regulation of the stability of beta-catenin in the Wnt signaling pathway, like its rodent homologs, mouse conductin/rat axil. In mouse, conductin organizes a multiprotein complex of APC (adenomatous polyposis of the colon), beta-catenin, glycogen synthase kinase 3-beta, and conductin, which leads to the degradation of beta-catenin. Apparently, the deregulation of beta-catenin is an important event in the genesis of a number of malignancies. The AXIN2 gene has been mapped to 17q23-q24, a region that shows frequent loss of heterozygosity in breast cancer, neuroblastoma, and other tumors. Mutations in this gene have been associated with colorectal cancer with defective mismatch repair. [provided by RefSeq, Jul 2008] (NCBI Entrez Gene Database, 8313)
Link: http://www.ncbi.nlm.nih.gov/gene/8313
